Set: t cell chemotaxis
Species: Homo sapiens
Database: Harmonizome dataset GO Biological Process Annotations 2015
Description: The directed movement of a T cell in response to an external stimulus. A T cell is a type of lymphocyte whose defining characteristic is the expression of a T cell receptor complex. (Gene Ontology, GO_0010818)
Link: http://amigo.geneontology.org/amigo/term/GO:0010818
Set type: biological process

Genes (9):
CCL3, CXCL9, CXCL16, CXCL11, PIK3CD, CXCR3, PIK3CG, CXCL10, CCR2
